# Mitochondrial Encephalomyopathies

Organism: Homo sapiens
Source: DisGeNET, all sources
Class: Disease or Syndrome

Score 0.3 or more (8):
- MT-TL1 (mitochondrially encoded tRNA leucine 1 (UUA/G))
- NDUFS2 (NADH:ubiquinone oxidoreductase core subunit S2)
- NDUFV2 (NADH:ubiquinone oxidoreductase core subunit V2)
- SCO2 (synthesis of cytochrome C oxidase 2)
- DNM1L (dynamin 1L)
- TMEM70 (transmembrane protein 70)
- FOXRED1 (FAD dependent oxidoreductase domain containing 1)
- MTRFR (mitochondrial translation release factor in rescue)

Score 0.1 to 0.3 (8):
MT-CYB, FBXL4, MT-TL2, MT-TR, MT-TW, FARS2, MFF, MTFMT

Score below 0.1, mostly text-mined (37):
MT-ATP6 MT-ND5 VARS2 MT-CO2 TK2 AIFM1 FASTKD2 TARS2 ABL2 RERE MSTN GFER GUCA1A MMP1 MT-TK NDUFA1 NDUFS4 NTF4 OPA1 RPE65 TFAM VDAC1 SUCLG1 SUCLA2 PRPF8
AIPL1 ACAD9 NDUFAF4 COQ4 NDUFB11 TTC19 RARS2 AARS2 TMEM65 RNASEH1 SLC25A42 MTCO2P12

UMLS: C0162666
